# SRP14-AS1

Organism: Homo sapiens
Source: miEAA, NPInter mature

microRNAs (20):
hsa-miR-1249-3p, hsa-miR-149-3p, hsa-miR-22-3p, hsa-miR-28-3p, hsa-miR-299-3p, hsa-miR-3064-3p, hsa-miR-3139, hsa-miR-320b, hsa-miR-320c, hsa-miR-320d, hsa-miR-326, hsa-miR-330-3p, hsa-miR-339-5p, hsa-miR-384, hsa-miR-4429, hsa-miR-6504-3p, hsa-miR-665, hsa-miR-6893-3p, hsa-miR-708-3p, hsa-miR-874-3p
